Relations of Homo sapiens PRR25 in curated interaction databases, through Pathway Commons

PRR25 interacts with SAR1B (BioGRID) [PMID 33961781].